microRNA set: GO0005230 extracellular ligand gated ion channel activity
Species: Homo sapiens
Database: miEAA, miRWalk GO mature

microRNAs (8):
hsa-miR-330-5p, hsa-miR-125b-5p, hsa-miR-510-5p, hsa-miR-181a-5p, hsa-miR-98-5p, hsa-miR-26b-5p, hsa-miR-9-5p, hsa-miR-335-5p
